abnormal microtubule cytoskeleton morphology
Mus musculus, Mouse Genome Informatics, Mammalian Phenotype annotations of single-gene genotypes

any structural anomaly of the part of the cytoskeleton (the internal framework of a cell) composed of microtubules and associated proteins

Identifier: MP:0020850
Parent terms: is a abnormal cell cytoskeleton morphology
Child terms with annotated genes: abnormal microtubule organizing center morphology (20)

Genes whose perturbation gives this phenotype (11):
- Camsap1 (calmodulin regulated spectrin-associated protein 1): Camsap1<tm1Wem>/Camsap1<tm1Wem> PMID:32839317
- Camsap3 (calmodulin regulated spectrin-associated protein family, member 3): Camsap3<tm1.1Ltm>/Camsap3<tm1.1Ltm> PMID:30190432
- Dync2i2 (dynein 2 intermediate chain 2): Dync2i2<tm1Blnw>/Dync2i2<tm1Blnw> PMID:28379358
- Golga2 (golgin A2): Golga2<tm1.2Baos>/Golga2<tm1.2Baos> PMID:28055014
- Kif20b (kinesin family member 20B): Kif20b<magoo>/Kif20b<magoo> PMID:28359322
- Map1a (microtubule-associated protein 1 A): Map1a<tm1.2(KOMP)Mbp>/Map1a<tm1.2(KOMP)Mbp> PMID:25788676
- Nlrp5 (NLR family, pyrin domain containing 5): Nlrp5<tm1Zbt>/Nlrp5<tm1Zbt> PMID:25208553
- Ooep (oocyte expressed protein): Ooep<Gt(139A2)Cmhd>/Ooep<Gt(139A2)Cmhd> PMID:25208553
- Rhoq (ras homolog family member Q): Rhoq<tm1b(EUCOMM)Hmgu>/Rhoq<tm1b(EUCOMM)Hmgu> PMID:33156548
- Stmn2 (stathmin-like 2): Stmn2<em1Jmi>/Stmn2<em1Jmi> PMID:35767949
- Tle6 (transducin-like enhancer of split 6): Tle6<tm1Lil>/Tle6<tm1Lil> PMID:25208553

Further genes annotated to more specific terms (20):
2700049A03Rik Brca1 Btrc Cav1 Cdc25a Cdk5rap2 Cep135 Cep152 Cep250 Cetn1 Chordc1 Cobl Cpap Dido1 Gadd45a Klf14 Lats1 Lats2 Map9 Tmem67
